Organism: Homo sapiens
Source: miEAA, miRTarBase mature

microRNAs (9):
hsa-miR-653-3p, hsa-miR-4420, hsa-miR-1208, hsa-miR-5701, hsa-miR-181b-3p, hsa-miR-181b-2-3p, hsa-miR-142-3p, hsa-miR-6760-3p, hsa-miR-3606-3p

microRNA set: SH2D1A
